Senior-Loken syndrome 1
Caenorhabditis elegans, Alliance of Genome Resources disease annotations

A Senior-Loken syndrome that has material basis in homozygous mutation in the NPHP1 gene on chromosome 2q13.

Identifier: DOID:0061277
Synonyms: SLSN1
Parent terms: is a Senior-Loken syndrome
Evidence codes: IEA electronic annotation

Associated genes (1):
- nphp-1 (Nephrocystin-1-like protein): implicated via orthology, IEA based on NPHP1 (Hsa)
